# SRF (serum response factor) (part 2 of 6)

Organism: Homo sapiens
Source: GTRD 20.06
Method: at least one ChIP-seq meta-cluster of the factor in the promoter, -1000 to +100 bp from the transcription start site

Bound genes, continued:
BLOC1S1, CALCOCO1, JAKMIP1-DT, DCBLD1, BRD9, LRP4-AS1, AL592071.1, PPP1R12B, NUDT6, EBI3, AAAS, PWWP2B, AUTS2, DEPTOR, HDDC3, TAFA5, PRP4K, TPM3P9, ENSG00000279858, MIR1245B, LINC01513, BEND7, PATZ1, LCMT1, COPS9,
TCF3, BCCIP, JADE2, ENSG00000277524, LOX, PTPRF, AL353801.3, MIR6083, ZNF717, USP1, AP000757.2, ANKRD18B, ACOT13, ENSG00000244510, NRN1L, ADSS2, GPRC5B, ENSG00000258881, PRKAR2A-AS1, HIPK3, FAM234A, PIK3R3, USP25, THSD7A, PTPN13,
CNBP, AC103702.1, ADA, C11orf24, SREBF1, AL035427.1, POLR1B, FBXL15, HPS6, NCKAP1, LINGO1-AS2, EEIG1, ENSG00000277922, HSPA5-DT, CCZ1B, CCDC137, GLRX3, ALG6, NUSAP1, ZC3HC1, PSKH2, MEX3B, FAM151B-DT, CLCN5, AC025766.1,
XRCC5, AC037486.1, H2BC17, AP001267.1, PNMA2, PERP, FLRT3, IZUMO4, ENSG00000274259, YIPF6, VTI1A, KNTC1, PIAS3, ZNF587B, SDK2, HAUS8, SLC25A24, DISP3, TBCC, RAB6A, TMEM260, CYB5D1, CD226, CACNA2D2, ITM2A,
PAAF1, HADHA, PTK6, TOMM5, TRIP4, HIBADH, BRD9P1, TMEM107, FRS3, ACAD10, ENSG00000272710, UNC5C, MTMR14, RABAC1, AC023509.3, SPATA13, SPG11, TBC1D25, SNRNP35, GPA33, TPBG, RAD51AP1, USP42, SLC10A7, SAP30L,
ASS1, IL10RB, ZNF471, DNAJB2, ZNF107, SLC27A3, RPL41, ENSG00000236677, ENSG00000267737, GCNT1, PCDHA6, SH2D7, GATA6-AS1, MRPL39, ATP6V0B, LOC101929408, KBTBD7, GPNMB, LOC105371559, CASP9, AC091564.5, HEXA, MIR7153, ZNF566, SLC26A4,
AC099066.1, MCPH1, LOC124900637, ST6GALNAC5, PYGO1, ENSG00000239969, SPINDOC, TZMP1, RPL39L, TSEN15, IFITM5, ZBTB46, NKTR, NIFK, ENSG00000251550, LINC01923, SERP1, ENSG00000238058, CCDC171, ENSG00000275294, LSM14B, CSPP1, PRDX6, ENSG00000239828, HSPD1,
DIABLO, ENSG00000275515, LMO2, DAB1, HGH1, H3C7, TRAJ21, BRWD1, RN7SL700P, RPL39, GLYATL1-AS1, PRDM16, TMEM268, S100A13, DEDD2, LINC00853, MYADM, E2F6, USP5, ACOX1, LINC02608, RANGAP1, SLC9B1, IRGQ, KLHL26,
MIR155HG, LINC02688, CPED1, ENSG00000231079, ENSG00000275038, EXOSC2, SSR2, AL138831.1, TMEM184B-AS1, RC3H1-DT, ABCA11P, PPP2R2A, CNOT12, EPAS1, ENSG00000226441, MYH9-DT, ENSG00000231926, SCAF1, CHAMP1, AARS1, PBK, PKP4, PCBP2, CCDC180, ZNF311,
ADGRV1, ENSG00000258754, ENSG00000224001, POLR2E, PCOLCE2, ARHGAP32, PRKAR2A, ENSG00000257052, KHDRBS1, TMSB10, GET1, STUB1, NELFB, CCSER2, RGMB-AS1, SMARCAD1, GPRC5D-AS1, RALGAPB, AP003392.4, PCDH8, MTNAP1P1, CPAP, PLD2, VCF2, ENSG00000255533,
GATA3, AC087439.2, STK17B, SMAP2, RALGDS, SPIRE1, PTGES3L-AARSD1, ATG7, NDUFAF8, AC007656.2, PGM2L1, GEMIN5, IFIH1, LDB1, NUP37, GRIN3B, LINC01300, PJVK, AFP, TEX22, IL6, CDC42, STOML2, DMRT3, ZNF567,
PHLPP2, ZNF283, ISYNA1, MAP4K4, ENSG00000263606, ZBTB7B, TOR1AIP2, ZDHHC6, TRGV4, AL390816.2, INO80, Z94721.1, TM9SF1, NKX2-2, MIR31HG, LINC02985, PPP2R2B, SMPD2, LRRC32, ENSG00000186493, PACSIN3, MEGF6, ENSG00000269761, EYA4, ANAPC5,
ENSG00000271495, DLGAP1, WIPI2, FZD6, EIF2AK1, ENSG00000267144, PLA2G7, PTPN12, AL392089.1, KTI12, ELMO1, OSBPL8, ENSG00000230284, RASSF8, LINC02724, QPCTL, ENSG00000272931, USP39, P3H2, KCTD21, KCNJ5, LRRFIP1, AP001972.4, STXBP3, STX8,
GRSF1, PRR11, SEPTIN7P13, OSGEPL1, TRAPPC2B, LINC02328, SQLE-DT, POLD4, PRLR, AL390866.1, PPP1R9A, ENSG00000231150, FBLN2, LINC02863, LINC01115, NUP93-DT, TNFAIP8, KLHDC10, LOXL4, ENSG00000116957, TRBV13, CLMB, ZNF16, TMEM179B, LOC124902280,
URB2, SRRM3, LINC02389, TMCO6, SIGLEC6, ENSG00000230021, PDCD6, ENSG00000232115, HAS3, ENSG00000124224, TAGLN, RTF1, NEFL, ENSG00000280331, GABRA5, AKIRIN1, TCOF1, AL158801.3, TGFB1, NVL, AC110285.5, ENSG00000215158, SACK1E, SRL, CHN1,
TFAP4, TLE2, PLXNA2, MTCH2, ENSG00000228322, RNU1-19P, ENSG00000272967, AC005180.1, ERMARD, ZNF287, MSRB1, UBE2E2, AL158055.1, PRPF6, AC040914.1, INTS8, NSG1, ISG15, RUNX3, KRTAP3-1, LOC101929073, SRF, TRAM1L1, PRKRA, AC090826.2,
ANKLE2, ENSG00000250039, ZNF230, PRMT2IP, MIR194-2HG, CDH24, CCT8, AC091820.2, ENSG00000257379, POLR2H, BCL2L12, DYNLL2-DT, LOC124901355, ACAT1, ZNF770, ACO2, SRSF11, ARMC8, AC009093.2, ENSG00000248235, DNAJC27, ZNF329, RNA5SP152, AURKAIP1, ALDH1A3-AS1,
PXMP2, KIF1C, AMIGO3, TEX14, AC022182.1, AC061961.1, BID, ENSG00000278400, TCP1, ENSG00000119812, IL12B, PAQR9, FLVCR1, ZNF76, STXBP5L, S100A4, ZNF577, SNORA31B, PRDX5, NTRK3, PIAS4, AC073389.1, LZTS3, DNAJC6, AFTPH,
IL6ST, PMFBP1, FARS2, DOT1L, GIPC1, ENSG00000254151, TMEM69, RMRP, ENSG00000279799, CCDC88B, VSIG1, SPIN2B, FAU, AP5M1, ENSG00000253477, GABARAPL1, PIGX, C1orf35, RNY1P11, INHBA-AS1, LOC107985532, ZNF692-DT, ENSG00000178458, ZFP69B, AC128709.3,
LOC100130801, DIAPH2, ENSG00000258851, RNU6-599P, KLF2, ENSG00000271099, MICU2, ZDHHC13, AC009950.1, GET4, ADAM30, SERPINE2, UBAC2, MRPS26, EIF4B, ENSG00000227959, PRDM10-DT, RPL8P5, NPRL3, ENSG00000249776, EBF2, NEMP2, AZGP1P2, AC010973.2, TDP2,
KBTBD2, BORCS7, PML, LOC102723971, AC027449.1, CD22, VCF1, ZNF470, SUPT6H, Vault-3, PTEN, H3P32, RPL9, C17orf100, ENSG00000274430, IAH1, NUDT17, KIF23, LINC01635, ENSG00000259953, BAALC, LINC01231, DEF8, DPP10-AS1, PDZRN3,
H3P7, TEN1-CDK3, CNNM2, MYLK3, LIPT2-AS1, ELK4, SYT12, RPL5P11, GRK6, BCL2L1, AC008878.3, RBPMS, SPOUT1, EFHD2, ERCC8, ENSG00000258570, KMT2B, CCDC184, FLVCR1-DT, DUS2, ERCC6L2-AS1, ZBTB14, LMNTD2-AS1, ENSG00000256379, NIPSNAP3A,
ENSG00000273189, KLHL3, MED29, LOC105374428, CTDSP1, GSTCD, TMEM255A, C9orf85, ENSG00000223774, AC009509.2, DDX11-AS1, TACC1, NCALD, VPS4A, TRAPPC10, POLR3H, THUMPD3-AS1, NRBP1, EMP2, NEAT1, ATL1, ENSG00000273472, HAPSTR2, ZBTB22, FOXD1,
SCAF4, CDKN1C, HROB, ENSG00000256514, SLC9A6, MAGIX, RAMAC, TRIM39, ZBTB17, ARFRP1, PTK7, ENSG00000228327, SKIC2, ENSG00000163156, TXNL1, ZNF746, LINC01111, METTL6, ANKRD20A8P, DFFA, SLC22A4, C15orf40, ENSG00000277129, NUDT8, Z99572.1,
ACSL3, SGSM3, BTN3A1, TNFSF13B, ENSG00000203804, ENSG00000237844, TMED5, MISP, ZNF429, NTMT1, C1QTNF5, KATNIP, STRIP2, LSM5, MROH1, CAST, FGD1, WDR5, ALPK2-AS1, RPS6KA5, ENSG00000248337, AZIN1, CD74, SPATC1L, ENSG00000239944,
GNPDA1, MFF, ENSG00000255073, GNS, ENSG00000273106, LPCAT1, LRIG2-DT, MARK2P5, KCNH4, NDUFV2-AS1, AP4S1, AC004839.2, ZNF691-DT, NDUFA10, GAL3ST3, PPP1R11, CNTROB, UNKL, CHKB-CPT1B, GRHL2-DT, SERTAD2, LRRC8A, ENSG00000263884, ISCU, COPS5,
ENSG00000276089, LETR1, ARL11, RNU6-1158P, USP2, ENSG00000250115, AC120024.1, AC008705.2, OTULIN, AC008567.2, AC069185.1, ANKMY2, ADAMTSL4, SARS2, TMCO4, EEF2, PPM1F, CCDC117, PCYT1A, AC018648.1, FOXJ3, ANGPTL1, C6orf47, LOC101929488, ADAT3,
ZNF626, ZNF850-DT, ZSCAN12, MRPL17, ENSG00000249650, DLX3, RTF2, ZSCAN2, PRICKLE2-DT, AC006116.6, VKORC1, SGMS2, TMPPE, KRT18, AC093702.1, UBE2J2, STAG3L3, GOLGA6A, IFT88, CACNA1E, ENSG00000272438, STX1B, ENSG00000235308, AC078909.1, ENSG00000267321,
KIF1B, NAGPA-AS1, UFM1, C1QL1, WASHC5, AC104389.2, ENSG00000279698, RAB14, ENSG00000275630, KDM1B, ZSCAN21, ENSG00000283403, ZNF232, TTYH2, LRPPRC, H3P41, JADE1, METAP2, OTUD4, KATNA1, DHX38, SPOCD1, ENSG00000215237, ENSG00000237753, NUP58,
WARS2, SMIM14, GGCTP1, SYS1, ANXA5, AL596087.3, VRK1, ENSG00000267140, OSBPL5, ATP8B1, AL354824.1, MMADHC, NRG2, AC008735.1, PCGF5, RAB3C, SAC3D1, ENSG00000228404, PARP1, ENSG00000260828, ENSG00000255900, PPP4R3B, RALBP1, MAD2L1, ZNF213-AS1,
ALDH9A1, MATN1, PROM2, ENSG00000228485, UAP1, AFG2B, TEX13A, ZNF407, IBTK, CARHSP1-DT, RORA-AS1, RANBP3-DT, AL158211.3, ENSG00000256083, ARMH3, SLC30A6-DT, UTP11, PRRC2B, NPHP3-AS1, TOLLIP, ACOT7, CEP162, TTL, CCDC86P2, BLID,
HAR1B, NNMT, LDHA, ZNF624, AC013726.1, GPR157, ENSG00000283189, MTHFS, SCLT1, FMR1, PCMT1, AL022724.2, FKBP10, LINC02236, ABHD8, ZNF260, THAP10, PRKACG, FAM227B, ZZEF1, TMT1B, FAM161B, CRHR2, ENSG00000274717, RPL7,
ECT2, ENSG00000204791, ZNF713, CGRRF1, MGLL, DCAF1, NECAB2, RN7SL525P, LARGE2, RPL18A, CRYZL2P-SEC16B, CCDC93, EIF2D, KCNK6, DMAC2L, MTUS1, FAM222A, TECR, ENSG00000231424, FOXP4, MED28, DNAH7, PPARG, WNT10A, KDM4A,
ZC3H15, VPS51, CSNK1G1, ENSG00000267335, GAS6, PRAM1, ENSG00000249116, EFCAB6-DT, TTC33, ACP2, OPTN, AAGAB, NOL4, CYP51A1-AS1, PIN1-DT, SLC39A11, APBA2, PGM5P2, ENSG00000234535, GH1, EOLA2, SH3BP4, ENSG00000218175, CNNM4, SEC22B,
PPP1R12C, FAM222B, GPX3, TRAM2-AS1, PHIP, UMAD1, WDR73, OTUD6B, ROMO1, WDR19, AC087521.1, MCL1, MAN1C1, MAP2K5-DT, ZBED3-AS1, ALKBH6, QSOX1, TIMM29, ACTR3B, SF3B2, CCM2, ZFPM2, SEMA4C, ATP5MC1, ZNF334,
TMEM231, FLT3LG, ENSG00000263212, AL450469.1, CEACAM7, PITPNM2, ENSG00000267858, OSER1, NNT, AC005540.1, LOC101929270, SNIP1, PRKCG, WDR70, NIPSNAP1, ELAPOR1, AC092807.2, ENSG00000170919, ENSG00000240180, PTPN7, AC120498.9, SCARNA13, ENSG00000158169, PROSER2-AS1, CALCRL,
BOD1L1, ENSG00000267797, ENSG00000225513, PEDS1-UBE2V1, ERH, ENSG00000236318, SYNPO2, RPS27L, NUDT5, ENSG00000259843, ZNF551, C2CD4B, BANP, DAG1, ENSG00000279362, PTPRG-AS1, LHX6, NRCAM, IRF4, RBM15-AS1, DNAJA4-DT, GRB2, EIF2S1, ELOB, ENSG00000267147,
AC068675.1, VSTM2L, RNU6ATAC32P, KIF19, ENSG00000237797, ENSG00000231547, KAT5, SLC9A7, FCF1P4, LOC124907890, SEC23B, HIGD2B, SSR4, LITAFD, SYTL2, THUMPD1, GNAS-AS1, TMEM121, SYT8, RABGGTB, ARHGAP26, SMTN, CYBC1, LRRC4, UCP1,
RTN4RL1, TAT-AS1, MALL, AC134775.1, SIK2, NMRAL1, SECISBP2L, SKIC8, CCDC85A, MYH11, SOFU1, UQCC3, SNHG21, POLI, ENSG00000261487, CHLSN, CDYL2, SOX13, VSTM2B, RELN, ABCA7, VTN, ENSG00000260537, HNRNPD, ENSG00000283563,
ING2-DT, AC008676.1, GPR75, ZNF408, AP003064.2, MMUT, ZNF554, IPMK, ZFAND1, SEC14L1, BOLA3, CAPNS1, TRADD, FBXO21, ATAD1, LRRN1, APBB3, RTBDN-AS1, ORC5, LENG9, FBXO22, CCDC59, AC010336.1, PODXL, SACK1F,
ALG3, LINC01567, ELMO2, TNFAIP1, RAC1, KIFC1, NLRX1, MYCBP2, HNRNPH1, GIHCG, PCP4L1, RO60, VASH2, FAT4, SLC22A5, ZNF77, ZSCAN16-AS1, PRRT3, AC005740.4, NFATC4, AGO4, RN7SL1, C8orf48, H2BC6, DCUN1D5,
COX7A2L, SBF2, OBSL1, RBSN, ST7-OT4, LDAH, ENSG00000260213, AC092868.2, PAQR3, CELF5, TMEM52, CHD4, CFLAR-AS1, NPTX2, FAXDC2, DPM3, ZNF543, ARPC5L, DBIL5P, SYT5, SCAP, AK5, AC007375.3, PRNP, CPSF4,
GAS2, LINC03050, BMS1P4, GBF1, GATM, U47924.2, NDUFAF2, CNR1, GPR160, ABCF3, AACS, PIGF, FANCG, NOC4L, MRPS33, SLC33A1, RNVU1-34, OSBPL3, GRB14, NEK4, UBXN2A, NFKBIA, ZBTB33, ENSG00000253981, ZIK1,
ADNP2, TIMM17A, KCTD6, KCNQ1DN, NT5DC2, NUCLEOLIN, FKBP15, IGLV3-21, H1-10, MFSD6, ERCC6, GPR19, VRK2, ENSG00000251516, PIGL, ENSG00000278901, B3GALT4, PCDHA1, ENSG00000260778, TGFBRAP1, UBXN4, MYO19, MIR3181, SLAMF8, SPAG4,
SLC12A8, AC073050.1, LIMS2, MIR5684, ENSG00000225981, SCPEP1, HPCAL1, SAXO2, LINC00941, ENSG00000262810, PCDHB3, SKIC3, RAX, DUSP1, TNFRSF10C, PSG4, CERS4, CDC42EP4, THAP12, KRTCAP2, NCOA1, ENSG00000279300, GATAD2B, ING4, ENSG00000224277,
AC010719.1, HSD17B4, PGP, RNU6-220P, SH2D3A, AC122688.2, NEIL2, SYN2, RNU6-369P, PSMG3-AS1, MIR4425, FBXL12, LGALS8, MTSS1, AP3M2, SLC47A1P1, BRINP2, ENSG00000237166, AC106789.1, CTBP1, MAP3K12, ICA1L, UBE3A, CORO1A, CFAP126,
AP003385.3, CLTC, ENSG00000250343, CAMSAP2, HHEX, AC017104.1, SLC66A1LP, NMT1, PRR4, ENSG00000279935, ERMP1, ENSG00000257767, FRAT1, RABL6, ENSG00000227160, HIF1A, NTAQ1, ENSG00000257327, USP38-DT, SCAMP4, EEF1E1, POMK, ENSG00000255760, CDYL, PRKAR2B,
CDKN2D, PRPF8, DIS3, DENND1B, RNU6-1270P, SLC71A1, ENSG00000267239, VPS26A, FAR2P3, ENSG00000258655, ADAM15, NAA20, SYAP1, SELL, ZNF470-DT, PIKFYVE, HARS2, C1orf53, YWHAH, KAT2B, REV3L, MAP3K10, PBX3, HDAC8, MGAT4A,
PKIA, SEPTIN9-DT, ENAH, AMDHD1, ABCC5, AC005614.1, MED13, MLST8, HNRNPH3, AC018761.2, ENSG00000271220, ZNF460, ZCCHC17, GLP1R, SIGIRR, ENSG00000159216, STMN3, NOVA2, CTSH, ZNF593, PCTP, PCED1B, THY1, HERC1, ITGB3BP,
AL008718.2, PABPC4, CCDC22, ENSG00000250634, IGSF11, TMEM208, ANKRD44, KIF14, LCN8, COX5B, PTGR3, ENSG00000271714, TCAIM, THRA, NKX2-6, TMBIM6, CYTH3, FASTKD2, METTL2A, SMIM10, SLC60A2-DT, PRKCSH, RNFT2, AF131215.2, ZNF695,
MAOA, ZNF772, TRPM3, ZNF639, ENSG00000267760, PSMB3, CUEDC2, PLXNB1, SUPT16H, CAD, MIR5696, NSD1, CTNNA2, CCNYL1, FBXO3, CREB3L1, CSTF3, EEF2K, GNPDA2, QKI, FABP6, PTGER3, DYRK4, ZW10, C7orf25,
SLC4A2, SPPL2A, SMIM43, ENSG00000274579, PCLO, MXRA8, ARHGEF40, DERL1, PLAGL2, UBE2D2, NUDCD3, MYO1D, CCDC14, UBE2T, ENSG00000218586, COPE, PEBP4, SPIDR, RMND1, WDR5B, TMX1, RCC2, ENSG00000231207, RBM14-RBM4, PDLIM7,
AC118755.1, IGHV3-63, MEIG1, PIGO-AS1, SNAPC1, B3GALNT1, U2SURP-AS1, SMIM9, NPAS4, ZSCAN30, ACTR3, MIR6718, TGFBR2, PCSK5, FRMD6, CASD1, MCUR1, ITSN2, ETV6, TRPM7, TBX21, NAB2, ALDH5A1, FURIN, PIGZ,
TUSC1, CUL4B, ENSG00000224128, MTNAP1, PRSS23, SGSM1, ITLN2, PRKG2-AS1, PLEKHG5, SAT1, TIMMDC1, PRKAR1B, ENSG00000260475, CPAMD8, CA13, KLHDC8B, TMEM216, ZNF550, TSR2, MYPN, B4GALT7, LAS1L, BTD, SHROOM2, PHF1,
POMGNT2, LINC00471, CCNJ, EIF4EP4, C6orf52, DDX1, PAIP2, RASL11A, IPO9-AS1, MRPL57, TPMT, SALL3, STXBP6, CRTC2, AC091705.1, HCG18, NUP160, TOMM40, MB, DCTN5, GPR17, EPHA5-AS1, AC009831.1, ECE2, UBLCP1,
PPT2-EGFL8, RERG, AL772337.2, ENSG00000237945, ENSG00000275646, NAGLU, ENSG00000213172, PAFAH1B1, MAD1L1, ENSG00000255292, GABRB3, ZNF484, PIPOX, SNORA17B, ZNF322, JAKMIP2-AS1, PIH1D2, GHRHR, LEPROT, TRNP1, ASXL1, LARGE1, PRELID3BP5, TEF, ADAMTSL3,
GLIPR1L1, SLC26A8, POLR1H, DPP3, TASOR2, XKR4-AS1, LINC00886, EIF3B, SLC71A3P, MROH6, AC092468.1, AFG1L, ACTA1, NOP10, MRPS17, WHRN, ORAI3, PSORS1C1, ZNF37BP, CNN1, ENSG00000224358, ANKRD36, ENSG00000257953, KCNE4, TTC14-DT,
ENSG00000282827, SIKE1, C22orf46P, MMP17, GIN1, MLEC, AGR2, RTL8B, AC125611.3, LINC02579, RHOBTB3, SH3PXD2A, JCAD, ALOX5AP, ENSG00000242444, MIR4519, AL161668.1, METTL17, MPC1, UQCRB-AS1, LINC00347, ENSG00000279524, LINC02458, POLR2J2-UPK3BL1, CDCA7,
YY1AP1, PUM2, SNHG8, CMAS, ARAP2, PKD2, ST3GAL1, ARRDC3-AS1, MAGI2-AS3, LINC02453, ASF1B, SERPINC1, INTU, AL138760.1, EMX2, POU3F2, RAE1, IRF2BPL, CEACAM19, TRIM23, ALG14, CEP76, IL16, ST8SIA4, SCAI,
KMO, RPL32P3, WDR13, SNN, HIVEP3, CYTH2, ISY1-RAB43, PIK3R5, MON2, TENT5B, RPL8, STPG3, ENSG00000281501, AGRN, SPATA17, MKNK1, GRIK5, OPA1, ENSG00000259053, BRD3OS, ARL6, SNORD45C, ITFG2-AS1, CAMK2D, NCOR1,
ENSG00000227790, STAT3, UFL1, SLC35F3, BTG4, SUPV3L1, USP15, MOB3A, FAM174B, HADH, ALDH4A1, GPAT3, VSTM2A, CNN3, OLFM3, E2F8, TMEM230, ENSG00000111850, GNB1L, ALLC, TBC1D4, CCNE1, XPNPEP3, ENSG00000236779, ALG5,
C2orf72, AC112721.2, FAM216A, GRIN2B, RN7SL564P, AC012615.4, ACOX2, BHLHE40, BLVRB, CEP72, TGFB1I1, SCP2, CC2D2A, ITGA3, AK3, LINC03021, NLE1, ZNF684, RDH11, JAG2, PPM1E, TRAF5, ENSG00000272195, CEP95, MAPK10,
AC022706.1, OST4, NCAPG2, IQANK1, ENSG00000256007, CEP68, ENSG00000230051, ZNF154, RPL27A, MAP1A, NUP155, SLC26A6, TOE1, UBL7-DT, ENSG00000260526, ENSG00000251161, RPS5, STXBP5, AGBL3, PRKAG2, PIGBOS1, AL133343.1, PSMA6, FGF12-AS2, LETMD1,
CC2D2B, DDX19B, GMDS-DT, SUGT1, SP2, DNAJA2-DT, ABHD12B, ENSG00000261732, TARID, HS6ST1, LINC01134, MZT2B, CLIP1, TMEM117, SCAANT1, RYR3-DT, MDM2, CSNK2A2, KDM7A, GCSH, PCDHGA2, PPP5D1P, YTHDF2, AC009487.1, CYS1,
AC133480.1, KLHDC2, KRI1, ANKRD36B, PICART1, ZNF225-AS1, CENPK, CKAP2L, MRPL20, PPM1K-DT, LINC02352, LOC101928796, ENSG00000280132, ROCK2, ZDHHC22, ARID1A, MIR4734, SLC2A10, ENSG00000237021, LINC01569, F13A1, PKN1, LINC02363, ENSG00000214347, FGFR4,
ENSG00000281808, DNAJC4, CCHCR1, ENSG00000270761, LENG8, RHOA, DENND3-AS1, DCAF8, RMDN2, ARHGEF37, ENSG00000263482, CCP110, SNORD4B, AMZ2P1, RBM41, MARK3, PTPN1, CACNA2D3, LOC101928965, NOP53-AS1, CEP170, AC012313.7, CDK6, AKIRIN2, RN7SKP152,
TERC, ANGPT1, ANKAR, SMIM15, GATA2, ERP29, POFUT3, MYOM1, SLC52A2, COX7C, NOP53, DENND4B, CAMSAP1, TRAJ35, METTL16, SLC27A1, AL391645.1, NBR1, ENSG00000248101, RNU6-856P, FAM21EP, CLASP1, ABL1, ENSG00000245059, MIR152,
CHST10, LOC124900370, PEAK1, ENSG00000237557, PLPP4, TH2LCRR, NOP35P1, ATG4A, RFC2, DEPDC4, ENSA, PKNOX2, FN3KRP, ADCY8, PIGO, BOP1, PGCKA1, LCE3A, ATG4D, ENSG00000279930, HOXD9, PALD1, SCARA5, APTX, NR2F6,
TAF1, TRAPPC5, CLTA, PAQR9-AS1, CCDC81, CDC42SE2, MIR3188, PLOD1, REL-DT, RAI1, LOC124903031, ARL16, UCHL1, AL591222.1, LUC7L3, ZNF623, CS, ACTN2, PPM1N, AC117394.2, ENSG00000205822, CDK10, ICA1, ENSG00000223479, PLA2G4A,
CENATAC, WDR11-DT, SRA1, ENSG00000254678, FRAS1, TNFRSF11A, ATP5PF, MAPK8IP2, IGHV7-27, PLA2G4E-AS1, IFNAR2, ENSG00000186854, ENSG00000228839, ENSG00000265257, NUDT19, UQCC4, HOXD3, MIR130A, LINC01692, ENSG00000273341, ZNF764, CHST7, RHOXF1-AS1, PDE7B-AS1, ZC3H11A,
ENSG00000228791, ENSG00000236352, PLEKHG4B, IGFBP5, VANGL1, AHSA2P, KLHL27, ENSG00000254906, TBC1D22A, TLK2, GON7, ZNF526, PSMD1, AC087392.5, ENSG00000146147, SWSAP1, MRPL43, ARHGAP21, NKAIN2, NDUFA6, POLR2D, RASIP1, LINC02171, PRR13, AC090150.2,
ENSG00000236255, RNU6-409P, MTHFD1L, EHBP1-AS1, STK4-DT, ZDHHC4, ARL1, LCP2, ACTL6B, ENSG00000273432, ENSG00000270982, HSPA4L, PADI2, HIVEP2, CITED1, CYB561, ENSG00000279539, NSDHL, UGT2B17, ENSG00000237987, LOC102724023, RND3, ENSG00000245526, ANGPTL3, KCNG1,
STX7, ENC1, ALKBH4, ENSG00000235546, TCF7L2, ENSG00000259059, THOC6, PAFAH2, ATG4B, RPL36AL, MRTFA-AS1, PDK2, MS4A6E, PAXIP1, MIR1284, SLC31A1, PAG1, HM13, ANKRD52, RDM1P5, CHGB, KLHDC4, ADPRHL1, PGRMC2, ZNF605,
ENSG00000214369, CHST13, MINAR1, HDGFL2, AC107373.2, RPS10, TLCD5, PLPPR5, TP53I13, KLRG2, NIFK-AS1, AC008543.5, HEXB, MDH1, GORAB, CHST15, ZNF559, ATP8B5P, ITPK1, CHKB, RORA, ENSG00000283142, TRPC4AP, RND2, DGAT2L6,
NEK6, IGLV1-51, DUSP28, PDLIM2, ENSG00000266969, WDR18, HMGN1P6, LOC107986277, KLHL12, CYP1B1, NUTF2, ACKR3, TSTD2, ENSG00000279781, SMOX, PSMC2, BARD1, LCDR, LINC02547, ENSG00000224505, CCDC43, CENPBD1P, WDR38, RASSF4, CRYBA2,
LINC01931, ENSG00000246263, FANK1-AS1, CASP10, PHF13, GRIA4, ZNF41, TRAPPC6A, ATG5, S100PBP, SNX27, SRPK2, ESPN, COX6C, PTGER2, ENSG00000256637, ESYT2, ARHGAP33, IPO8, KLHL35, DSG2, ACY3, NHSL1, ENSG00000258380, ONECUT1,
TCEA1, MTERF2, NOSIP, ANKRD63, HOXD10, NUP43, CEP128, CEACAM21, CIMIP5, AP000936.1, ENSG00000250400, BAIAP3, SMAD3, RAPGEF3, ZRANB2, GLRX2, ENSG00000279708, DMBX1, AC005096.1, TNPO2, ENSG00000271022, SFRP5, TSPAN11, EPC1, RNASE11,
CD24, YTHDC1, CNTN1, MRFAP1L1, ADH7, PLGRKT, KIRREL3, ENSG00000242262, MRPS30, TRAV8-6, HBS1L, KCNS1, TJAP1, MMP19, BZW2, NPEPPSP1, PSG11, AC073657.1, GALNT16, MTRF1L, COXFA4L2, SHC4, MUCL1, KCNAB1-AS2, RAB11FIP2,
FAM86C2P, ENSG00000226944, ODC1, NDUFAF3, EPM2A, LINC01565, TUBG1, HVCN1, ENSG00000228036, TMCC2, RUSC2, CLUH, ZFP64, TRMO, MYL9, NMD3, GAPDHP16, PFN1, SLC7A6OS, C22orf15, AC002456.1, RTN1, IDH2, GPR139, VPS13D,
ZNF892, PLEKHG6, SEC22C, LOC107984851, POLK, PGPEP1, KCNK12, C16orf46, RNA5SP490, EMSY-DT, AL606491.1, MILIP, ENSG00000133961, SLC52A1, EPHA6, RB1-DT, PGM1, FDXR, CNOT10, CKB, ENSG00000229647, GFI1, ENSG00000204685, TMEM132D, KANSL1,
MCM6, VMAC, LRFN4, ENSG00000244668, LINC01550, SEL1L2, SAE1, ENSG00000216621, TMEM253, SNX10-AS1, BMPR1B, NME1-NME2, ABI3, RNU6-743P, GUCD1, ATP13A4, ENSG00000224616, MAP3K20, CTCF, GSS, SETD4, CITED4, MT-ND6, SPTB, TNFSF12-TNFSF13,
CFAP69, TRIM8, VDAC2, XYLT2, NCKAP5-AS2, TMPRSS3, ENSG00000272645, RN7SKP141, PRELID1, MZF1, LOC105373888, FAM89B, DNAJB9, ENSG00000249216, HYAL3, PRSS30P, NDUFA2, ZNF675, ZNF221, NANOS1, ENSG00000225760, LINC02944, FAM217B, CFAP58, H3P43,
C3orf86P, PEF1, ATF7-NPFF, EFCAB7, FBXL7, TROAP, ENSG00000266441, LINC01856, ENSG00000224366, BDNF, MACC1, CRTC3-AS1, GADD45G, SEC61G, SORL1, RBM17, COX6B1, GIPC2, TADA3, ENSG00000223768, MIR7155, PLAC8, SMPD4, ZNF667, LOC124902105,
MAP2K6, TRAV6, DTX1, PDE9A, RTL9, SRM, UGDH-AS1, RPL37A, HSF2BP, CRYBG1, AC010335.1, ENSG00000273015, TRAV41, SNAP25, ENSG00000255139, LOC124903852, METRNL, TMEM108, QTMAN, AK9, FBXL13, ASRGL1, ELAVL1, ENSG00000264488, CCNC,
ZNF557, SMS, TENT4B, ENSG00000188223, AC026191.1, RNU4ATAC18P, ITPRIPL2, ADRB1, GPR107, SLC15A3, AL158151.2, CHRNB4, DOCK8, NR2E1, ABCA4, SFT2D3, ENSG00000215296, P2RX5, SLC2A1, WDTC1, C3orf52, TM2D2, SLC9A9, MT1A, ENSG00000230104,
POLA2, ENSG00000260285, SLC13A5, LRP12, SYCN, CCDC106, IFRD1, TMEM126A, KIF5A, MAN2A1, ZNF763, ZNF766, SNORD49A, ENSG00000231584, ORMDL1, EHD4, ZNF226, BPNT2, CENPS, LINC02615, METTL15, ZNF787, LEPROTL1, DORIP1, TBC1D20,
SFT2D2, TMEM131L, CEP89, HAGLR, ACSL6-AS1, ADRA2A, HSP90B1, ENSG00000272663, KLHL8, LCP1, EMC3, TCTN2, ENSG00000233639, FBXO43, TMEM25, A2M-AS1, ESPL1, KAT14, AC006435.3, ASAP3, CIBAR1-DT, LOC101928894, PTOV1-AS1, PRR14, ENSG00000249888,
SERAC1, BRD4, ENSG00000264289, LRCH4, DEF6, DNAJC2, ENSG00000283162, SOCS1, FMO5, ABHD13, PLEKHB1, DDX39A, SHE, FAM219A, CYP2U1, PPA2, FBLN1, LRRC40, AC006299.1, NDUFB7, AC022509.4, AL355482.1, TNK1, LOC100128059, ZNF816-ZNF321P,
DDOST, GRB7, LOC105375875, LMNB2, SLC25A28, LOC100129434, HDHD2, CYP7B1, CDH11, BOLA1, PRR23C, IL1RN, CARMIL2, AL022313.4, AC144450.1, LOC105372705, DOLK, ENSG00000267325, LOC101927495, IFRD2, CCDC88A, POMP, RAB26, AL390243.1, INSL6,
SNX15, ADPRM, KIF6, C16orf95-DT, ETFA, PCID2, AC022784.3, LINC01359, GLOD5, LOC124902803, SBF1, ZSWIM8, LINC01126, SMG9, LOC124904154, KHDRBS3, MBNL1-AS1, PSG8, RBAK-RBAKDN, ZNF182, USP43, TMEM8B, ARHGEF7, ENSG00000234383, LARP4B,
GDE1, SAP18P1, PAM16, PLAA, HGS, SLC25A48, LINS1, SPNS2, ADCY6, RARS1, VPS8, ENSG00000275559, ELN, KCNT2, LIN28B-AS1, CEP19, RNU6-709P, SNX5, PPIEL, ITFG2, MTFR2, AL162258.2, ROBO1, TRIM67, AC125603.1,
ITGAL, TMEM191C, SF3A3, SLC25A12, TNFSF12, TNIP3, AC010333.3, YWHAG, AMDHD2, LINC02733, CENPU, ENSG00000198211, IFT52, LINC01703, KLC2, CYFIP1, AP000892.1, C4orf33, AC004825.2, ENSG00000259354, DNASE1L3, IMPA2, RAD9B, DCXR-DT, LRP11,
RUSF1, LINC01775, CCDC82, WBP11, MINK1, H2BC12, LOC107986951, CCL16, TDRKH-AS1, PLK5, NAA25, ENSG00000233492, HILPDA, CCDC86, SRSF4, ENSG00000183674, GRIK4, TMEM14B-DT, VWA5B2, AKR7A2, PANK2, RBM22, GNAL, FGFR1OP2, LOH12CR2,
KCNQ2, APPBP2, ENSG00000225979, ARHGEF17-AS1, RANBP6, ELK1, ACVR2A, DPY19L1, POGLUT3, TRAV20, ENSG00000231304, ENSG00000232909, ENSG00000272888, CD276, ISG20L2, PRKCZ, FEN1, RPAP3, NELL2, NRARP, SPATA41, PRKD3-DT, SFXN5, AC211433.2, BCO2,
EME1, FGF20, SLC4A7, MTAP, ZNF521, LINC02843, AL451137.2, CARD14, AL390066.1, LINC02454, BMPR2, LGI4, TNIP2, SLC35F1, CSGALNACT2, ENSG00000259867, HOXB2, KCTD20, HPX, MECR, AL450468.2, ACTN4, RPS3AP7, ENSG00000238018, CNOT6L,
PAX2, NBEA, KLHL36, LOC124904542, YJU2, DTNA, RAPH1, NOL10, SGO1, ENSG00000253702, DDX17, SAR1B, MRI1, SUGT1-DT, WDR83, USP6NL, DNAAF11, SLC12A2, TPP2, ENSG00000274922, SLC4A10, PDLIM4, PWP1, CHMP4B, AC007527.1,
FOXC1, ZBTB48, ENSG00000272192, CA1, MAT2A, LOC124904411, CCDC138, MAP3K13, SMIM20, RIGI, TWSG1, LRATD2, RAD1, ENSG00000236504, UBB, CAPN2, SPCS3, DMPK, ARL6IP4, IER5, MIR375, KRTAP9-6, FAM221A, GMPS, AQP3,
TARS2, DEK, ENSG00000256128, MIR4525, EBLN3P, WDR87, MYLK, TSPOAP1, FGF13-AS1, RPL12, NACC2, KCNA1, LINC01205, COX6A1, TMEM185B, MAPRE1, HPS4, CFAP58-DT, BMP1, PCDHGA10, AC108488.1, R3HDM1, TFAP2C, TMEM250, ENSG00000239569,
AC009560.1, ENSG00000266149, SIRAL1, ENSG00000280022, ENSG00000275468, ENSG00000275386, HELZ, ENSG00000260806, KRTAP5-5, ENSG00000214145, AP2A1, FSCN1, PPIA, TLR1, AC090527.3, TBC1D10B, ARMC10, PCDHAC1, ENSG00000279498, MIOS, ARL5B, GMNN, IL17REL, LINC01304, SDHAF2,
ENSG00000279227, AP003174.1, ZNF584, ENSG00000273025, ENSG00000232503, TMEM229B, LOC124900473, LOC107984643, AC084211.1, EEIG2, AL118558.3, ZFAND3, PRLH, FIBP, ARSK, ADO, FSTL5, SDHD, NUMA1, DENND6A, NSG2, PSMD5, MRM1, CPNE5, H3C12,
TCP11L1, ENSG00000204860, COPS2, HLA-DMA, RPE, ZNF528-AS1, NMNAT1, LOC107985020, POU2F1, ENSG00000236930, INO80E, GPC2, GTF2IRD2B, CRACD, MPPED2, H2AC25, MIPEPP3, PIGG, AFF1, ZFAND2B, PELI3, MT-RNR1, ENSG00000232065, ENSG00000226445, PTBP2,
IGLV6-57, MTOR, THAP3, MAP3K5, NEGR1, AC135050.5, BAZ1A-AS1, SUN3, RAN, GPT2, ERO1A, PON2, ARFGEF2, ANAPC13, ZNF613, ISL1, RN7SL371P, COMMD4, KRT81, ZNF143, HSD17B1-AS1, ENSG00000231715, SLC6A4, ENSG00000269032, ZHX1-C8orf76,
VLDLR-AS1, SELENOS, PRSS51, MCM9, ZNF845, ENSG00000236514, SPEF1, DDX52, ENTPD3-AS1, TM6SF2, LINC00964, CLDN14-AS1, TPST1, SELENOK, ENSG00000253320, MARCHF8, ANKRD10, ENSG00000279908, ENSG00000260302, CRADD, HSF2, BFSP1, NDUFV3, NABP2, MIX23,
PIGQ, RDH5, SORT1, TRAF6, SCGB1C1, ILF2, MYCBPAP, THOC1, ZNF254, AL096828.2, ZNF358, LYST, CREB3L4, ENSG00000277994, PDCD5, AARD, ENSG00000225746, NARS2, GTF2B, LRRC3, HINT1, MEF2C-AS2, NARS1, KIF21B, CRELD1,
CCDC175, LNC-LBCS, RBM12, MT-ND3, C12orf42, VPS13B, DCLRE1A, NIT2, PEX13, HMGCS1, ENSG00000240063, PRR7, SCN3A, DIRC3, MBTD1, SLC2A13, KLRK1, IRAG1, PTCH1, AL358933.1, GDF15, NOL8, RN7SL784P, SYNPR, MIR9-3HG,
ID2-AS1, EVI5, RNU2-4P, FBXO9, MIR1915, ATMIN, TSSK6, CLDN6, AC015802.4, KCNC3, DYNLT5, NRIP3, LINC01266, ZDHHC17, SNRPG, RAB11FIP3, RC3H2, ENSG00000269921, LOC124905176, MMP16, CCL22, NRIP3-DT, HACL2, CT69, COMMD2,
ENSG00000197182, LINC01572, AP000347.2, MAP2K3, ACTL8, AXIN2, ZNF252P, ENSG00000159239, ENSG00000204188, CCNF, AL121988.1, ZNF594-DT, AL031848.2, SSX2IP, ENSG00000226386, SLC38A4-AS1, GFOD3P, MIR4512, ATP7B, DENND4A, ENSG00000255977, FLJ46284, TRBVB, TRIR, THOC3,
MZT2A, VPS9D1, TMEM30A-DT, PIK3C3, AC092162.2, SLC30A1, AC008154.1, DHRS13, TPCN1, HYKK, SGTA, SKI, MAGI3, POFUT2, DNAJB14, ZNF280C, NSUN4, OR51A6P, COPB2-DT, DNPEP, MAP2K4, EXOSC3, AC244517.9, DNAJB11, EPDR1,
INTS6, SMIM7, ALG1L2, RAP2C, HEY2, VIRMA, ENSG00000228703, ZGLP1, CAPN7, RIT1, ZC3H6, TRMT112, VWA8, MT-TF, SERGEF, CYRIB, LHX2, ENSG00000280537, RGP1, LINC00922, ENSG00000215006, SLC39A3, FZD8, MT-TY, ENSG00000233247,
ERF, FH, ENSG00000273677, CDC27, DCHS2, H4C4, RRAS, PPP1R3E, RFKP3, ENSG00000237265, FLJ33534, RNU4-15P, ZNF75D, ZNF670-ZNF695, H2BC11, EGR4, ENSG00000270673, CTDP1, ENSG00000230157, PNISR, TES, ETNK2, ADCY9, ENSG00000271727, TBC1D5,
MIR193BHG, VANGL2, ITGA1, USP27X-DT, RNU6-1105P, RSPO2, LOC101927609, ZNF414, RN7SL382P, LRP10, LOC107984948, YAP1, LINC02128, WDR43, RRAGC-DT, RN7SL181P, ENSG00000274817, NOLC1, TMEM183AP2, SLC25A3, CDC16, FASN, SNORD3J, TMEM184C, GRHL1,
TMEM132A, CTNNA1-AS1, WDR48, ENSG00000225413, PIK3CB, APOB, WHAMM, UBA1, KCNIP2-AS1, API5, ENSG00000232788, ENSG00000202360, SNHG17, CLIC2, PTGES3L, COL18A1, SELENOM, TBC1D2B, ZNF420, TIMM50, MIA3, DSCAML1, FAM53A, SLC30A6, MON1B,
YIPF3, OARD1, AC104825.1, ITGB7, CST3, HOTAIRM1, SCNN1A, SLC39A6, ENSG00000260274, AC053503.5, LINC02987, NAPG, MED12L, ZC3H12D, ERVW-1, LOC124905134, ATF7IP2, SPEF2, COL8A1, RBMS1, GPR4, VIPR1, TNR, PRC1, TRAF1,
TELO2, GDF11, RTN3, RFX3, COL7A1, PA2G4, BCDIN3D-AS1, SLC12A9-AS1, LINC00687, OCEL1, P4HA1, INPP4A, FEZF1, ZNF251, WDR20, ADAMTS20, OSBP2, ENSG00000255513, AC126773.6, RBM4B, AC090607.5, CRHR1, SAG, ENSG00000233098, PIDD1,
AQP11, EMILIN2, VPS26C, SLC25A45, PARD6G, ENSG00000276141, ZNF28, BIRC2, ENSG00000280186, ENSG00000228265, PKM, SND1, TPRKB, ENSG00000271119, TADA2A, ENSG00000234832, TAF9, ENSG00000256591, EIF2AK3, AC027514.1, CNPY2, ENSG00000272762, PPIL6, SLC1A2, CMTM4,
POMGNT1, RBBP6, VTRNA1-1, H4C1, C12orf76, MBIP, GLI2, LOC102724594, RGS4, CREBBP, SFXN2, ENSG00000225365, FRMD4B, OR11L1, GGT7, ZNF277, MCM7, ENSG00000244422, NEU4, RPA2, CDK11A, TNNT2, AC124057.1, TNFRSF10A, HAND1,
AFAP1L1, WHR1, STPG2, IQGAP3, ENSG00000238344, LOC107987282, ENSG00000279601, ZFAND5, ZNF805, ZBTB12, SLC6A17, LRIG2, FAHD2A, SPMIP4, ENSG00000280040, ZNF485, CXADR, BCL9L, GPR108, ENSG00000240524, ENSG00000281010, PLEKHM3, NEMF, HARBI1, LOC124906712
